Relations of Homo sapiens DUSP23 in curated interaction databases, through Pathway Commons

DUSP23 interacts with AAR2 (BioGRID) [PMID 28515276]; ADD2 (IntAct/BioGRID) [PMID 28514442, 33961781]; AHNAK2 (IntAct/BioGRID) [PMID 28514442]; AK6 (BioGRID) [PMID 27432908]; ANKRD13A (BioGRID) [PMID 28675297]; AP3S1 (BioGRID) [PMID 27432908]; APEX1 (BioGRID) [PMID 28986522]; ASB13 (IntAct/BioGRID) [PMID 21900206]; ASB6 (IntAct/BioGRID) [PMID 32296183]; BAG3 (BioGRID) [PMID 23824909]; BANF2 (IntAct/BioGRID) [PMID 32296183]; C1orf131 (IntAct/BioGRID) [PMID 28514442]; CANX (BioGRID) [PMID 28675297]; CCDC186 (IntAct/BioGRID) [PMID 21900206]; CEP126 (IntAct/BioGRID) [PMID 21900206]; CIRBP (BioGRID) [PMID 27432908]; CLPB (BioGRID) [PMID 28675297]; COPS5 (IntAct) [PMID 21145461]; CSE1L (BioGRID) [PMID 28675297]; CTNNBL1 (IntAct/BioGRID) [PMID 28514442, 33961781]; DBI (IntAct/BioGRID) [PMID 21900206]; DBN1 (IntAct/BioGRID) [PMID 21900206]; DDIT4L (IntAct/BioGRID) [PMID 32296183]; DNM1L (IntAct/BioGRID) [PMID 28514442, 33961781]; DNMT3B (IntAct/BioGRID) [PMID 21900206].
DUSP23 interacts with DUSP21 (BioGRID) [PMID 27432908]; DUSP22 (BioGRID) [PMID 27432908]; DUSP26 (BioGRID) [PMID 27432908]; DUSP28 (BioGRID) [PMID 27432908]; EDRF1 (IntAct/BioGRID) [PMID 21900206]; EED (IntAct/BioGRID) [PMID 21900206]; EEF1A2 (BioGRID) [PMID 33961781]; EFTUD2 (BioGRID) [PMID 28515276]; ERICH5 (IntAct/BioGRID) [PMID 28514442]; ESR2 (BioGRID) [PMID 29509190]; ESYT1 (BioGRID) [PMID 28675297]; EXOSC8 (IntAct/BioGRID) [PMID 25416956, 25910212, 32296183]; FASN (BioGRID) [PMID 28675297]; FLNB (BioGRID) [PMID 28675297]; FN3KRP (BioGRID) [PMID 27432908]; FUOM (BioGRID) [PMID 28675297]; GANAB (BioGRID) [PMID 28675297]; GCM1 (BioGRID) [PMID 20855292]; HAX1 (BioGRID) [PMID 28675297]; HBP1 (BioGRID) [PMID 28675297]; HDDC2 (BioGRID) [PMID 27432908]; HNF4A (BIND) [PMID 14988562]; IK (IntAct/BioGRID) [PMID 28514442]; IPO4 (BioGRID) [PMID 28675297]; IPO7 (BioGRID) [PMID 28675297].
DUSP23 interacts with KAT5 (IntAct/BioGRID) [PMID 21900206]; KBTBD7 (IntAct/BioGRID) [PMID 21900206]; KIF5A (BioGRID) [PMID 28675297]; KPNB1 (BioGRID) [PMID 28675297]; LRPPRC (BioGRID) [PMID 28675297]; MCM4 (BioGRID) [PMID 28675297]; MCM6 (BioGRID) [PMID 28675297]; MKRN1 (IntAct/BioGRID) [PMID 21900206]; MRNIP (IntAct/BioGRID) [PMID 32296183]; MRPL20 (IntAct/BioGRID) [PMID 21900206]; MT-CO2 (BioGRID) [PMID 28675297]; MTA2 (BioGRID) [PMID 28675297]; MTCH2 (BioGRID) [PMID 27432908, 28675297]; MTFR1 (IntAct/BioGRID) [PMID 21900206]; NIF3L1 (IntAct/BioGRID) [PMID 25416956]; NME3 (BioGRID) [PMID 27432908]; NPEPPS (BioGRID) [PMID 28675297]; OTULIN (BioGRID) [PMID 27432908]; P4HB (BioGRID) [PMID 28675297]; PDIA6 (BioGRID) [PMID 28675297]; PGRMC2 (BioGRID) [PMID 27432908]; PIH1D1 (BioGRID) [PMID 28515276]; PITRM1 (BioGRID) [PMID 28675297]; PLK4 (IntAct/BioGRID) [PMID 27880917]; PMPCB (BioGRID) [PMID 28675297].
DUSP23 interacts with POTEI (IntAct/BioGRID) [PMID 28330616]; PRDX4 (IntAct/BioGRID) [PMID 21900206]; PRMT1 (BioGRID) [PMID 28675297]; PRRC2A (IntAct/BioGRID) [PMID 28514442]; PSIP1 (BioGRID) [PMID 28675297]; PSMB8 (IntAct/BioGRID) [PMID 32296183]; PSME2 (IntAct/BioGRID) [PMID 32296183]; PTDSS2 (BioGRID) [PMID 27432908]; PTPRG (IntAct/BioGRID) [PMID 28514442]; RAB28 (BioGRID) [PMID 27432908]; RAB34 (BioGRID) [PMID 27432908]; RAC1 (BioGRID) [PMID 27432908]; RAD50 (BioGRID) [PMID 27432908]; RALGAPA1 (IntAct/BioGRID) [PMID 27880917]; RAP1GDS1 (BioGRID) [PMID 27432908]; RBM27 (IntAct/BioGRID) [PMID 28514442]; RPL8 (IntAct/HPRD) [PMID 16169070]; RRAS2 (BioGRID) [PMID 28675297]; RUFY2 (IntAct/BioGRID) [PMID 21900206]; SCYL1 (IntAct/BioGRID) [PMID 28514442]; SEC63 (BioGRID) [PMID 28675297]; SHC1 (IntAct/BioGRID) [PMID 21900206]; SLC25A26 (BioGRID) [PMID 27432908]; SLC3A2 (BioGRID) [PMID 28675297]; SMPD1 (IntAct/BioGRID) [PMID 21900206].
DUSP23 interacts with SSR1 (BioGRID) [PMID 27432908]; SUGP1 (IntAct/BioGRID) [PMID 28514442, 33961781]; SYNC (BioGRID) [PMID 33961781]; TAF9 (BioGRID) [PMID 28675297]; TCF4 (IntAct/BioGRID) [PMID 32296183]; TFRC (BioGRID) [PMID 28675297]; TIMM17B (BioGRID) [PMID 27432908]; TMEM70 (BioGRID) [PMID 27432908]; TMOD3 (IntAct/BioGRID) [PMID 21900206]; TNPO1 (BioGRID) [PMID 28675297]; TRIM28 (BioGRID) [PMID 29955894]; TUBA1A (IntAct/BioGRID) [PMID 21900206]; UBA3 (IntAct/BioGRID) [PMID 32296183]; UBE2M (BioGRID) [PMID 27432908]; VDAC3 (BioGRID) [PMID 27432908]; WDR97 (BioGRID) [PMID 28675297]; XPOT (BioGRID) [PMID 28675297]; ZFPM2 (BioGRID) [PMID 27432908]; ZMPSTE24 (IntAct/BioGRID) [PMID 28514442]; ZNF746 (IntAct/BioGRID) [PMID 21900206].